Organism: Homo sapiens
Source: miEAA, GO Annotations indirect mature

microRNAs (132):
hsa-let-7a-5p, hsa-let-7b-5p, hsa-let-7c-5p, hsa-let-7d-5p, hsa-let-7e-5p, hsa-let-7f-5p, hsa-let-7g-5p, hsa-let-7i-5p, hsa-miR-101-3p, hsa-miR-10b-3p, hsa-miR-122-5p, hsa-miR-124-3p, hsa-miR-1245a, hsa-miR-1297, hsa-miR-1304-3p, hsa-miR-1305, hsa-miR-143-5p, hsa-miR-153-3p, hsa-miR-181a-5p, hsa-miR-181b-5p, hsa-miR-181c-5p, hsa-miR-181d-5p, hsa-miR-187-5p, hsa-miR-199a-3p, hsa-miR-199b-3p,
hsa-miR-200b-3p, hsa-miR-200c-3p, hsa-miR-205-5p, hsa-miR-2115-3p, hsa-miR-22-3p, hsa-miR-221-3p, hsa-miR-222-3p, hsa-miR-222-5p, hsa-miR-24-1-5p, hsa-miR-24-2-5p, hsa-miR-25-3p, hsa-miR-26a-5p, hsa-miR-26b-5p, hsa-miR-30c-5p, hsa-miR-3122, hsa-miR-3129-5p, hsa-miR-3135b, hsa-miR-3148, hsa-miR-32-3p, hsa-miR-32-5p, hsa-miR-335-3p, hsa-miR-3529-3p, hsa-miR-363-3p, hsa-miR-3652, hsa-miR-367-3p,
hsa-miR-3686, hsa-miR-374c-5p, hsa-miR-383-5p, hsa-miR-3913-5p, hsa-miR-3934-5p, hsa-miR-4262, hsa-miR-4278, hsa-miR-429, hsa-miR-4330, hsa-miR-4430, hsa-miR-4458, hsa-miR-4465, hsa-miR-448, hsa-miR-4500, hsa-miR-450a-1-3p, hsa-miR-4639-3p, hsa-miR-4643, hsa-miR-466, hsa-miR-4662a-3p, hsa-miR-4668-5p, hsa-miR-4716-3p, hsa-miR-4731-3p, hsa-miR-4755-3p, hsa-miR-4775, hsa-miR-4789-3p,
hsa-miR-4801, hsa-miR-495-3p, hsa-miR-498-5p, hsa-miR-5006-5p, hsa-miR-504-3p, hsa-miR-548a-5p, hsa-miR-548ab, hsa-miR-548ad-5p, hsa-miR-548ae-5p, hsa-miR-548ak, hsa-miR-548am-5p, hsa-miR-548ap-5p, hsa-miR-548aq-5p, hsa-miR-548ar-5p, hsa-miR-548as-5p, hsa-miR-548au-5p, hsa-miR-548ay-5p, hsa-miR-548b-5p, hsa-miR-548bb-5p, hsa-miR-548c-3p, hsa-miR-548c-5p, hsa-miR-548d-5p, hsa-miR-548h-5p, hsa-miR-548i, hsa-miR-548j-5p,
hsa-miR-548n, hsa-miR-548o-5p, hsa-miR-548v, hsa-miR-548w, hsa-miR-548y, hsa-miR-559, hsa-miR-564, hsa-miR-5688, hsa-miR-5693, hsa-miR-5698, hsa-miR-590-3p, hsa-miR-600, hsa-miR-6073, hsa-miR-615-3p, hsa-miR-625-5p, hsa-miR-628-5p, hsa-miR-6499-3p, hsa-miR-6513-5p, hsa-miR-655-3p, hsa-miR-6732-5p, hsa-miR-6794-3p, hsa-miR-6794-5p, hsa-miR-6805-5p, hsa-miR-6882-3p, hsa-miR-8062,
hsa-miR-8079, hsa-miR-8084, hsa-miR-891a-3p, hsa-miR-92a-3p, hsa-miR-92b-3p, hsa-miR-936, hsa-miR-98-5p

microRNA set: negative regulation of intracellular signal transduction (GO:1902532)
